BRD4 (bromodomain containing 4) (part 16 of 18)
Homo sapiens, GTRD 20.06

Method: at least one ChIP-seq meta-cluster of the factor in the promoter, -1000 to +100 bp from the transcription start site

Bound genes, continued:
LINC02725, AL133304.3, AL589765.1, ENSG00000260650, CALCB, LOC105376429, PKLR, TEX50, KRTAP10-9, TBX2, RNU6-945P, ENSG00000234175, SNORD36B, ENSG00000243680, MIR4684, LOC101927822, MEDAG, SERPIND1, PIRT, AC090907.1, AL160313.1, ZNF185, AC022296.4, RNU6-470P, HACD3,
LGALS1, ATP1A1-AS1, SPATA4, RNU6-545P, ATP10D, TEX13A, ENSG00000258924, KRTAP5-14P, LYST, AC006581.1, ENSG00000280211, CCL18, PCAT18, RN7SL836P, AC104961.1, ENSG00000259022, AC125807.2, ENSG00000255369, ENSG00000259953, AC010536.3, AP006587.1, RNU6-362P, AC099518.2, C6orf163, MRPL58,
RNVU1-23, ENSG00000253964, NRIP1, PACSIN3, ARNT2-AS3, AL645608.1, PARP16, SEPHS1P6, HYI-AS1, CXCR1, BPIFA2, MIR5684, SPINT3, ZNF148, ENSG00000234383, AC007998.4, GPSM1, AC025154.1, ENSG00000216331, TSSK4, RPS6KB1, JAKMIP2-AS1, NANOGP3, NOMO1, MIR4776-2,
AP001652.1, RPS5P7, RNA5SP470, AC004053.1, HNF1A, ZNHIT6, LINC00706, RNU6-698P, LOC101929227, NDUFB9, PPM1J, ZNF317P1, ENSG00000262990, ADCY6, AC025437.2, SMC5, RNU6-244P, RAB1B, PLEKHA7, ENSG00000263606, ENSG00000271198, ENSG00000223546, ENSG00000234513, LINC01718, ORC3,
AC011511.3, RTEL1P1, POU5F1P4, ENSG00000280003, CHRM3-AS1, ENSG00000234838, MRPS16, CSMD2-AS1, EPS15, ENSG00000254760, IER3, TEX53, ZBTB3, LOC105372126, RNU6-914P, TMEM191B, ENSG00000218713, AC019197.1, RPL7AP65, ENSG00000257341, ENSG00000226570, CRABP1, RNU2-19P, ARHGAP23, ENSG00000278934,
SCARNA7, LOC100420052, COX6A1, NOSIP, ENSG00000279945, LINC01134, AC034229.2, LOC100506274, ARL6IP4, LOC100422267, B3GALT2, ENSG00000280755, ENSG00000248978, POLRMT, RAX, TSNAX-DT, RAC2, PIEZO1, VSIG10, ENSG00000230530, RNU4-48P, TOM1, AC093484.2, AC106706.1, ENSG00000234496,
RPSAP71, FAM9A, ENSG00000256157, UBE2Q1, LARP1B, AC232271.1, ARL14EP, RNU2-69P, BLOC1S6, LOC100420647, AC009975.2, SNORA26, OR5T3, RGPD8, RNU6-92P, ENSG00000249319, RNF138, YJEFN3, ZNF318, AGBL1, LINC02798, MASP2, ENSG00000231827, ENSG00000232989, LOC102724023,
PLEKHA4, KIAA0825, MTND5P31, ENSG00000279401, NF1, BMP10, RNU1-154P, GLT1D1, ANGEL1, AC010273.3, ENSG00000258647, ENSG00000270394, AL049840.4, SLC17A8, LINC00589, SPATA31G1, OR7E22P, CSGALNACT2, AC061975.7, AC073655.2, ZNF511-PRAP1, ENSG00000271137, TNIP3, RN7SL241P, NPL,
POU3F1, LERFS, KANSL1-AS1, LOC124906144, ATG4D, LOC124902062, Z97652.1, STKLD1, AC242426.2, SYNCRIP, QRSL1, OR13J1, NENF, ENSG00000253799, AC015712.7, PCDHB6, ENSG00000279299, MIR335, EEF1A1P24, ENSG00000268148, OR51N1P, DUX4L35, LOC124900263, LOC105375341, MTND2P15,
MIR3613, RPL10AP7, AC073957.2, AP000894.3, ENSG00000270299, LOC124900179, LCE1F, LINC03017, HNRNPA3, MIR1265, DNTTIP2, NUPR2, DDX5, ENSG00000225344, AC093010.3, PCDHB10, AC005899.1, AC079906.1, IGLVI-68, SATL1, SCAI, ENSG00000229291, AC036214.2, ENSG00000270822, ATP1B4,
MYBPHL, PROX1, ZNF350-AS1, LOC105375303, ENSG00000280387, ENSG00000244193, ENSG00000172912, CCDC124, LOC124900293, ENSG00000226838, ENSG00000225561, RNA5-8SP7, ENSG00000256209, AC079305.1, LINC02105, ENSG00000282912, ENSG00000256837, AC007881.2, RNU6-455P, ENSG00000239804, ENSG00000254798, MIR4674, LTN1, GAU1, MFHAS1,
AC015818.2, AL355483.1, MIR4662B, RSAD1, MMACHC, PHLDB1, ENSG00000250891, RNA5SP168, FAM3C, ENSG00000278999, ENSG00000220908, ENSG00000277941, TZMP1, ZNF566, AC098868.1, B4GALT7, LOC100505985, ENSG00000253940, S100A6, ENSG00000262692, AC124016.2, TMEM132D, AC133485.2, ABHD4, MTCYBP11,
NPFFR2, VWDE, GPR179, ENSG00000249955, COPA, AC103996.2, SNORD5, OAZ2, CD9, ERP44, SGCD, RPL36AP32, AC104072.1, NEIL1, MIR3199-1, AC025171.4, CSNK1A1, LOC730338, SLCO5A1-AS1, NOVA2, AL022324.3, ENSG00000228242, ENSG00000258886, AL139161.1, MATK,
ZKSCAN1, LOC100131041, PRKCZ-AS1, DNA2, IFRD2, DPCD, MIR4711, CDC42SE1, MAPK8IP3, SKP1P4, CHID1, MIR518B, GPX7, PDIK1L, ENSG00000254054, ZMYM5, TENT5A, ENSG00000253520, AL450344.1, AC096711.2, IGHV3-43, PRELID3BP2, SPHK1, LINC01298, INSC,
ZFAND2AP1, MIR6090, PRECSIT, AC011754.1, ENSG00000254487, ENSG00000236115, ENSG00000224093, AC022893.1, ENSG00000267319, SP8, GAPDHP77, NSF, ENSG00000230681, ZNF484, MIR6772, ERCC3, PPP1R2C, ORC2, PLEKHJ1, ZNF75D, NOMO3, LOC124904544, MAP4K4, ENSG00000226976, RHBDD1,
GCNT3, AC092920.1, ENSG00000250620, APRG1, TUBB8P6, ENSG00000236540, ENSG00000243635, AL451127.1, ENTR1, AC104984.2, ENSG00000227779, AL603832.1, MORC4, BCL2L10, PIGG, AC008572.1, SMNP, ENSG00000225640, GATA3, ENSG00000249669, HCFC1-AS1, NSMCE3, DDX60L, GPR162, RPL31P10,
DYM-AS1, ENSG00000280426, CLN8, CHD3, OGFOD1, LINC02284, DUT-AS1, PTMA, MIR1297, ENSG00000243501, TCL1A, ENSG00000267375, AL117332.1, RNF216, MIR3127, ENSG00000223479, ZNF48, ENSG00000255342, IL15RA, LEO1, VWA8, RNU6-160P, LINC02074, KRTAP5-1, NDUFV1-DT,
C2, RELL2, PPP1CB, AL357172.1, MAPRE2, SNAP29, AC133106.1, ENSG00000231208, ENSG00000250857, FTMT, RORC, ENSG00000236343, MATCAP2, ENSG00000259799, ARL5AP3, SMCO2, ENSG00000205534, OLMALINC, KRT5, RBM22, RN7SL456P, C17orf67, IGLV3-32, KIF27, ENSG00000231588,
RPS8P8, ENSG00000258793, IL11, SNORD12B, ACOXL-AS1, ENSG00000270549, ZNF316, AL008733.1, SPATA2, AC084876.1, RNU11-5P, MERTK, LINC00254, RNY4P34, DCAF12L1, SPC25, PCDHGA9, ENSG00000186493, ENSG00000280061, ALDH1L2, Z99572.1, LINC02202, AC011816.2, C1orf50-AS1, ENSG00000225898,
PRORSD1P, MIR4697HG, AC006159.1, ENSG00000257894, C2orf69, AC003682.1, MIR4790, IL17RD, GRIN2B, ENSG00000262000, CCDC157, NCBP2L, FBXW10B, TP53I3, AL513534.2, RPS6P9, ENSG00000237458, ANGPTL8, AL158147.1, SRGAP3, UTP23, PCDHA3, PSPH, AP000472.1, ABCB5,
AC068643.1, LPCAT1, SERTAD3, RN7SKP156, ENSG00000238040, DSG4, PC, HNRNPLL, AC063962.1, ENSG00000232454, ENSG00000240489, ST8SIA1, AC005609.4, DIO1, RN7SL326P, AC067930.3, RSPH10B, FCAMR, BX284668.6, ENSG00000235733, ERVMER34-1, AP000365.1, AC005546.1, RBP1, ENSG00000258304,
RABGAP1, SLC4A8, PCDHGB6, RNA5SP45, SNORA74, GRTP1, KLHL15, PIGW, SNORA14B, LRRC52-AS1, RNU6-532P, CCDC74A, WDR4P1, JUP, KIAA1143P2, DNAH1, DPH3, ARL2BP, AC023794.6, SOX1-OT, ENSG00000268864, ITK, DDX46, AC127522.1, CDCP1,
CFAP69P1, TFAM, AC121338.2, LINC01913, TAS2R20, GNAO1, ENSG00000237555, ZNF766, DSE, RNU6-523P, BHMT, ENSG00000273272, CPEB2-DT, LAX1, LOC100132659, LOC105371824, SLC66A3, FAM133GP, ACOT4, ENSG00000218803, ADGRD1, ENSG00000279423, TMEM216, RNU7-51P, TRIP10,
ADCK5, MB21D2, RNA5SP39, STX18, MIR141, SMARCD1, COL3A1, SYCP2L, MIR4668, LINC02981, ENSG00000262633, RPL12P46, SPSB3, MIR199B, GID4, B4GALT4, ATG2A, AC015722.1, AC079610.1, FAM221B, ENSG00000254465, KIAA2013P1, MIR548XHG, RPL7P4, CLCF1,
ENSG00000280575, ADD2, SETD1B, PREPL, PIGM, HEXIM2-AS2, RPL7P54, LOC124903667, GTF2IRD1P1, CXorf58, MIR7-3HG, MTHFD1L, ENSG00000230068, FIGNL2, RPL37P6, KCNG2, ENSG00000223562, TRGV2, ENSG00000279581, SLC1A1, RASAL2, ADORA3, MTND1P15, MIR4433A, HLMR1,
CAPN7, ZNF723, MIR4435-2, AC005692.2, ARSF, RAD18, VMO1, CD8A, LINC02920, SYTL2, ENSG00000279015, ENSG00000235424, AL606534.1, CIAO2A, AL450345.1, LINC00710, ENSG00000253114, LVRN, FRG2KP, ENSG00000279144, CNOT6L, ZNF517, ENSG00000260420, ALG14, GPR155,
VMA12, FNDC1, IL17C, CALML3, ADGRG6, DNMT3L, ACER2, ENSG00000259493, DDX17, AC105450.1, RSPH1-DT, AC119800.1, CCNA1, POM121L2, LINC01053, SNORD104, LINC01391, FO393415.3, MARCHF6-DT, PLA2G4B, ENSG00000258504, ABCE1, RALGDS, CNOT3, ENSG00000264874,
AL033504.1, SYNPO2L-AS1, ENSG00000278982, RNU6-266P, ZFP28, ENSG00000214439, ENSG00000259033, TNNC2, ENSG00000279559, MYO1B-AS1, AC006435.1, RIPOR2, KMT2E, CLUHP3, FIGN, ENSG00000281446, ASPHD2, CTNNBIP1, GOLGA8B, AL354726.1, ENSG00000244230, GATC, RNU6-340P, EEF1A1, MIXL1,
OLFML2A, TRAJ47, TRHR, WFDC11, LINC01788, ENSG00000224465, AC074194.1, RNU6-1187P, GADD45A, KRTAP4-16, AC008264.2, DHX33, BTG3-AS1, RPL5P24, ATP5PBP1, HNF4G, AL358072.1, RN7SL353P, KIF1A, CARHSP1-DT, AC007529.1, ENSG00000249334, INTS3, HIBADH, PRDM16,
C4BPB, SLC13A4, AC080013.5, ENSG00000259342, PPP1R1C, PTGFRN, ENSG00000267708, RPL7AP66, OR7E156P, ENSG00000259191, IGHV3-15, ENSG00000267245, ZNF214, LINC01609, CACNA1A, MANEAL, ENSG00000274245, FAM229A, ENSG00000279362, AL138812.1, FLJ12825, RNU1-89P, ANO2, MIR329-1, AC010761.5,
CFAP20DC, IL17RB, ENSG00000271343, KALRN, AL133467.2, GNG5B, ENSG00000277129, ENSG00000260455, EMX1, ENSG00000255666, WASHC2FP, AC005537.1, ENSG00000231564, EGFLAM, SAMHD1, AC009237.15, MTCO1P22, PHOX2B, ENSG00000231302, NUDT10, ENSG00000241738, NNT, LOC107985222, ENSG00000237396, ENSG00000226580,
MMP13, CST1, LMO4, APOB, WDR97, ZNF468, CGRRF1, ENSG00000256826, MTDHP5, WNT5A-AS1, AP005264.3, STX12, ENSG00000249887, ENSG00000226098, CNOT7, P2RY8, SLAIN1, PTPRG-AS1, NRG1, PALD1, ACHE, AC096543.1, RNU7-95P, TBC1D9, COXFA4L3,
TTC5, ENSG00000250522, SNORD115-35, RN7SL403P, ENSG00000272692, ENSG00000239218, SNORA75, KCTD1, ENSG00000253135, AL008721.2, RPS13P7, SDF2L1, ENSG00000257875, SNRPD3, AC020559.1, C2orf48, CHMP4A, ENSG00000229766, LOC100310782, MLLT6, METTL9, MINAR1, ENSG00000278454, ENSG00000202093, SLC11A1,
DEFB114, SYNPO, CTSB, GAPDH, CCL4, KLHL24, IGHV3-38, IQCK-AS1, PODN, LINC01567, AC027031.1, RPS2P57, AC145423.3, KCNV1, KRTAP19-3, AL360268.1, TFIP11-DT, CREB3L4, LOC124905594, ENSG00000144455, ENSG00000249410, TP53TG5, ZNF112, ENSG00000270412, AC010273.2,
OLFM2, DNAJB6P7, ZNF30, AC009093.4, LOC105373643, CSRP3, PTPRD-AS1, PARP2, ENSG00000243016, AC139768.1, PML, RN7SL265P, AC027088.1, ENSG00000267737, GLYR1P1, ENSG00000214067, APOLTP, PPP2R2B-IT1, RPS5P8, TBX18-AS1, AC008083.2, CACNG6, GNPTG, ENSG00000282836, ENSG00000235748,
AL356019.1, ENSG00000260851, ENSG00000251291, RNA5SP493, FZR1, XAGE-4, UQCR11, AL138762.1, RPL37P15, ENSG00000239911, ENSG00000204528, DCAF11, OR2C1, SECISBP2L, DNAL1, MUC20, HRAS, TNKS, SBNO2, COX6C, ENSG00000273720, TNIP2, FFAR3, PCDHGC4, NOC2LP1,
ENSG00000258179, ENSG00000251549, ENSG00000249843, CLBA1, ZNF681, ENSG00000250515, PIK3C3, AL049569.1, LRRK2, ENSG00000276675, MIR5008, ST6GALNAC1, TRAJ57, DAXX, FRG1-DT, AC008581.1, ENSG00000254233, CROCCP2, AL353651.1, ENSG00000236686, MIR4509-1, FAM110B, APP-DT, ETNPPL, EPB41L2,
STT3A-AS1, ENSG00000279473, LOC100419774, PCDHA4, ENSG00000215165, FAM241A, AC002401.4, TRIM29, MIR100, RN7SKP98, AC090125.1, SV2B, RPL22, ELMOD1, DEFB119, COMMD3, CASC8, DEFB127, ENSG00000261092, H2AC17, LINC01498, SNORD59A, ENSG00000278004, MUC4, MTCO1P23,
ENSG00000279509, ZSWIM3, ENSG00000283479, LINC02499, AC017104.1, UBXN4, DHCR7-DT, ENSG00000243744, SHISA8, ENSG00000231956, TRAJ46, AC107396.1, AL359551.1, ARMH2, RBM19, UBTFL9, PDYN, DSEL, KCNJ5-AS1, AC131210.1, KIAA2013, FBLN2, ENSG00000223039, LARP4B, MIR4753,
PSMB8-AS1, LINC02292, AC013451.2, ENSG00000232467, PRICKLE2-AS1, SLF1, LTB, GNG5, CDK17, RGN, LOC101927798, RNU6-1289P, AC090617.1, LINC02108, AL158042.1, H3C13, RPL21P124, KCNQ1, ENSG00000254554, ENSG00000236777, AP005131.7, LRRCC1, STIL, KRT18P14, ADAMTS2,
ENSG00000249079, ATP5PF, CELF3, ENSG00000183239, SLC35C1, RPL26P5, AL137003.2, LOC400622, ENSG00000279600, AC010722.1, TMEM177, ENSG00000227854, ENSG00000264345, ARHGAP22, EIF5B, RPS3AP22, AC078850.2, RPL23AP82, NR3C2, ZNF574, RAB3IL1, ENSG00000234419, SPP2, AC017116.1, ARNT2,
ENSG00000230183, RASSF2, CTXN1, AC026471.4, RNU7-159P, RN7SL62P, ENSG00000215418, PIGU, ASS1, MIR1255B1, LOC124900383, RNU6-731P, AC116609.2, GPATCH1, MIA, ENSG00000279689, RPS29P6, ENTPD6, CDC37L1, AC018690.1, ENSG00000277013, KRABD3, RNU6-607P, RANBP9, ENSG00000227097,
ENSG00000283602, ID2, RNU5F-8P, DNAJC24, SLC18A3, TUBGCP4, VWF, EDIL3-DT, RASGRF1-AS1, LSM3, AL513304.1, ZNF687, ENSG00000149557, TMPOP2, TTLL7, AL360270.2, RN7SL259P, CTDP1-DT, ZNF593, AL354733.2, OSBPL8, GNAI1, DDHD1-DT, AC004801.5, ENSG00000233854,
PSMC3IP, PAWRP1, SHBG, ENSG00000250329, TG, MIR449C, AC005332.1, ENSG00000225094, BICRA, LOC124906712, RPLP1P9, PPEF1, CT69, AC011933.4, AL731566.3, AL049840.6, AL603840.1, TMEM185A, STARD4, Z98747.1, MRPL32, LOC124901604, CD83P1, HSD17B4, AC005695.3,
RPS2P10, ENSG00000159216, CPEB4, C6orf89, PLPBP, IGKV1-8, Z82173.1, TH, LOC101927495, ZFYVE28, SIDT2, ENSG00000244167, IGF2BP2-AS1, CLEC6A, ECI1, AC124045.1, ENSG00000237945, RNA5SP433, AC013546.1, TSLP, MIR6870, TRBJ1-3, RPL6P3, LOC101927690, RPS2P19,
PSD3, ENSG00000250344, AC007601.2, ANGEL2, ENSG00000267178, LGALS16, ENSG00000237806, LUZP2, ENSG00000262831, ENSG00000233491, AC145207.6, LOC124900370, LOC100418723, RAN, AC103808.3, CYP2U1, SMAD7, SRCAP-AS1, TMPRSS5, INO80D, LINC00863, PTPN2, ENSG00000280326, MIR4477B, TEX56P,
AC007938.3, GINM1, AC068446.2, ANKRD20A8P, AC108463.2, FTH1P10, AC009336.1, AC004522.3, RGS20, ENSG00000255091, AC009446.1, ENSG00000231245, GON4L, C1orf74, AP003498.1, AC011455.1, LRBA-AS1, TBX5-AS1, POM121C, SEMA4A, USP12, H2AC1, TMED1, MIR1261, CMARR,
MIR619, TENT5C, TIMM44, MAP3K2, CLIP4, AL109954.2, HRK, AC120498.10, LINC01205, HMGB3P16, ENSG00000239924, PRSS21, MVD, SGK3, ENSG00000214761, MIR4494, KRT18P60, RNU6-90P, MIR4670, ENSG00000279587, PDLIM4, MMP7, AC004223.4, FNDC4, SUCLG2,
PIK3CB, NPR3, AFMID, IL33, AC037450.1, CENPK, DDX18P2, MIR6793, ALOX5, ENSG00000261774, TAT-AS1, PPP1R16A, ENSG00000259100, LOC124900256, COQ10A, ENSG00000260688, OSBP2, ENSG00000229473, ENSG00000280243, DGKB, BFSP1, EGFLAM-AS2, ENSG00000256056, ENSG00000261333, LINC01068,
AC016903.1, NIFKP4, EIF1, CRB1, LINC01203, ERMP1, AJ003147.1, SIX3-AS1, COG3, RNU6-831P, LOC105374647, ZSCAN23, AC087623.2, OR5BC1P, VPS51P11, FAM149A, CP, ENSG00000218261, ENSG00000282975, DEPP1, RNU6-947P, SDHD, LINC02633, NR1H3, NDUFB9P1,
CYREN, ZIC3, RNU6-400P, ENSG00000232022, GMDS-DT, AKAP19, GS1-279B7.1, LINC00550, ENSG00000255518, LCNL1, RPL32, CATSPER2P1, ENSG00000239641, PARP4, MGRN1, NUDCD2, LOC124901859, ENSG00000225455, LOC105376350, SLC16A8, ENSG00000280181, NUP88, ENSG00000255027, AL513211.1, CCDC160,
PTPN18, LOC105371762, ENSG00000276841, LOC105377261, ENSG00000236190, AC105384.1, AL357500.1, ENSG00000267146, IL12RB2, PIBF1, AP005120.1, TGM6, RNA5SP68, H2BC20P, CFAP45, ZWINT, ENSG00000258511, ERLIN2, MRC1, KRT8P50, LINC01664, CDC123, ALDH16A1, AC079801.1, AC022182.2,
PTHLH, ENSG00000142539, AP001781.1, EGR2, COP1P1, MTMR9, COX10-DT, LOC105370185, ENSG00000267630, MYL11, TOMM22P4, ENSG00000223505, HSPA14, AL365434.1, CDC25A, AP003785.1, TAL2, AC121757.1, ENSG00000275948, COL22A1, AC078795.2, NR5A2, ENSG00000245385, ENSG00000267797, PHF21A,
IL2RB, LIPM, MRPL54, RN7SL653P, MIR659, SNRPE, RAD9B, PGAP6, AC090181.2, LINC00560, ENSG00000237757, LGALS7B, MYSM1, ENSG00000257921, LINC03122, CDCA4, LINC02310, ENSG00000229303, APMAP, MTCO2P21, FAM86B3P, RNU2-37P, SIGMAR1, ENSG00000280015, SAMM50,
IGLVIV-53, GNB3, AC044784.1, MKI67, H2BC3, FGF10, ENSG00000269179, PNPLA3, AKTIP, AL139023.1, ENSG00000273948, CNNM3, RNU4-50P, PPM1H, CCDC142, SNORA9, AC006449.6, ENSG00000237934, ENSG00000229582, LOC124904135, AC010776.3, ALG1L2, ZDHHC13, CRYM, SSR2,
CASP9, ENSG00000236476, AC090115.1, ENSG00000248444, ENSG00000266891, LINC01227, CETN2, AC012313.5, ENSG00000261522, SPRYD4, NUMA1-AS1, TRAJ2, AL390774.2, LOC124902860, HNMT, SLC22A24, A4GALT, RBISP4, KLF17P2, TMC1, MT-CO1, AC099567.1, TMEM235, ENSG00000249452, AL589923.1,
RN7SL868P, AC022392.1, AFDN, CATSPERZ, MIR4695, ENSG00000253341, ADRA1A, LINC02392, ENSG00000263682, SSTR1, SRXN1, ENSG00000283619, AC127496.6, SARS2, OR6B2, BHLHE40, MYO1E, RNU6-232P, COA3, PCNX4-DT, ABHD17B, RN7SL846P, PTCD2P2, ACE, RPS27P28,
ENSG00000276758, CCNQ, SNORA37, H2BP6, ENSG00000234282, AGO2, LOC158434, AC005674.2, C5orf34, RAMAC, LOC105372040, DSCAM, RAP1A, NSRP1P1, PLA2G4C-AS1, MTND6P14, MIR340, AC073316.1, LRRC4, ZNF467, LOC124900535, NABP1, ENSG00000228572, ENSG00000279286, NDUFAF5,
AC026471.1, AC103739.1, PCDHB3, MTHFD2L, RRN3P4, RN7SL429P, AC026469.1, AL162741.1, ENSG00000186076, ENSG00000219159, ZNF285, GTSE1, RTBDN-AS1, RPL31P51, MIR6868, TCEAL7, ENSG00000227141, ENSG00000281311, FKRP, MUCL3, LOC101928188, TNFRSF10A-DT, PCNX4, NOXA1, CCDC169-SOHLH2,
RNU2-32P, SPESP1, ZFYVE1, XRCC6, MIR6832, HRG, GNL3, RN7SL633P, LINC01359, SVIP, AC093585.1, ENSG00000259032, ENSG00000248019, ENSG00000270866, LINC00547, AC064836.2, OR7E47P, ENSG00000278986, CFAP298, ENSG00000259464, KRT18P24, NALCN, MTDHP2, MEX3A, ENSG00000248537,
AC048341.2, PROX1-AS1, AL049777.1, AC005519.1, LONRF2P1, NAXEP1, RNA5SP330, FAM222A, CYP2T1P, RN7SL800P, LOC102724087, ENSG00000279237, SLC6A7, RBM14, ENSG00000227247, EXT2, ENSG00000228043, PAXBP1, COMMD6P1, SNORD35B, LINC01720, ENSG00000234816, RNU2-6P, RYR3-DT, HSPA2,
AC026523.1, AC010733.2, MAGEB10, TRAPPC9, NFRKB, ENSG00000253623, AL442071.1, CRLF3, ADCY7, LOC728488, TRDN, AL356489.1, AC092681.3, RN7SL384P, LINC00487, MNDA, ENSG00000258352, ENSG00000236394, ARL6, ENSG00000250222, ENSG00000233908, ST18-AS3, ENSG00000250642, ENSG00000213148, PLPPR1,
RN7SL209P, ENSG00000268750, ENSG00000282718, SLC37A3, LDLRAD4-AS3, ENSG00000269012, ENSG00000254621, RAD51, ENSG00000270200, LINC02386, SPIB, UBE2E1, BRI3BPP1, ANKRD46, HTR3B, AC007780.1, RABGAP1L, ZNF407-AS1, ARHGAP1, DUSP23, DEFB125, SORCS3, MIR4681, RNU7-8P, CIAO2AP1,
PHF21B, CACTIN-AS1, IARS1, CREBL2, FYB2, DOCK10, CAMK2N2, CA4, RNU6-463P, TUBAP4, RMI2, RN7SL253P, OGFOD2, MISP3, AC004943.3, ERBB2, ZBTB20-AS1, DGKA, OR3A2, TMEM63C, IGFBP2, AC008758.2, STK36, TPH2, AC020978.3,
CD69, ENSG00000280131, MIR3922, LZTR1, TEKT2, RN7SL561P, RAB6B, PPP2R2A, AMPH, ANKRD31, IRX6, RNU6-1240P, SNORD114-26, CDYL2, TARS1, FRG1BP, ENSG00000213204, CRHR1, LOC100506405, RPS23P10, SNORD114-25, ATP1A2, FAM229B, RNU6-1176P, SAAL1,
CFTR, AL354893.2, DCTN2, AC093591.2, SNX10-AS1, FAM149B1P1, KLF9, ZNF669, AIF1, STARD6, ENSG00000254987, OCEL1, SLC25A3P1, GPR34, LRRC47, GHITM, AC108673.3, IBA57, AL121892.1, YAP1, ANGPTL3, RN7SL798P, DPRXP3, PLPPR5, CX3CR1,
LOC105369728, TRAV2, GNAI2, RPL19P3, SPCS2P1, LETM1, HIP1R, PWP2, RPP21, AC069234.1, RPL7AP31, THRA, TAS2R8, AC136777.1, LBP, ENSG00000227610, SPDEF, ENSG00000224727, PCDHGB1, GAST, ENSG00000266448, AC068134.2, RNA5SP350, ENSG00000227882, RN7SKP12,
LINC02104, TEDC2, DDX3P2, ENSG00000261353, MOB3C, CNEP1R1, AC024559.1, CELP, SRGAP2, PALLD, AC016590.3, AC117383.1, LNPK, ENSG00000272639, LOC105371296, CST12P, RNU6-618P, ANKRD23, AL512366.1, FRZB, ENSG00000268230, LOC105370947, AL136115.2, HIST2H2AA4, AL033528.2,
SBK1, AL031663.3, CELF6, ENSG00000230192, LINC01513, ENSG00000253677, UBE2O, LOC105374796, U91328.2, ENSG00000263787, RN7SL299P, AC148477.2, OSBPL9P3, LL22NC01-81G9.3, RN7SL42P, ENSG00000196951, CAPZA1, MIR1302-8, CIR1P1, AL645939.4, ENSG00000259712, PTX3, WNT8B, AP5M1, EEF1AKMT1,
LOC124900267, LOC102546299, SPO11, ENSG00000244153, HMGXB3, GATA6-AS1, MED7, ENSG00000224447, FOXN1, CADM1-AS1, OCSTAMP, TTC12, ATP5PBP8, SLC28A3, ZCCHC3, LYNX1, RPP38-DT, PER2, ENSG00000234758, AC004542.1, ZNF738, MEF2A, RNU6-518P, BCCIP, IGHV1-3,
NAMPT-AS1, PON1, SARM1, PHKB, TRPV2, RNU6-897P, GRIFIN, VTRNA1-3, AL136114.1, SNORD88B, ENSG00000247993, MECP2, LOC124900632, NDUFAF2, EIF1AX, TBL1XR1, ITGA9, GFI1, KISS1R, TMEM54, ZFP69B, ENSG00000279527, ENSG00000267239, PCYOX1, LOC101927839,
TRIOBP, GLT6D1, ENSG00000234476, AC021739.2, AL121759.1, ASAH2B, AL049541.2, RN7SKP53, RNU6-1212P, CYTL1, SLC25A5P1, LINC01574, AL110504.1, AL031600.2, ENSG00000235432, TOMM6, SCAMP3, MS4A1, KCNK9, GALNT7, NRG1-IT3, ENSG00000282968, FAM153CP, MCM3AP-AS1, ENSG00000227666,
ENSG00000247317, C1orf141, EXOSC6, LPIN3, AC011483.1, AC036176.3, AC022498.1, AL592071.1, PHF20L1, ENSG00000279397, EFNA4, TMEM81, TTK, GOLGA1, ENSG00000237661, ENSG00000241102, CRYGN, RAD23BP3, STBD1P1, ENSG00000276690, TRBV28, RFTN1, ENSG00000250194, ENSG00000225392, FEZ2,
ENSG00000253688, WWP1, AC114271.1, NALCN-AS1, MLNR, ENSG00000251535, AQP3, ENSG00000232437, RPS17P10, ENSG00000231923, CABP1, ENSG00000266302, CCDC47, DPYSL4, ENSG00000269403, LOC441887, PGLS, ENSG00000233943, C1QL1P1, LINC00867, YJU2, ENSG00000214820, CROCC2, EIF4A1P10, ENSG00000234680,
FKBP6, ENSG00000254670, C6orf62, CPXM1, CEBPG, ENSG00000255892, AC012409.4, INSYN2A, CAMK2N1, LINC00996, AC107958.3, MTA3P1, SEC23A-AS1, LINC01018, HOXB6, MAL, ZNF182, C8orf74, CIR1P3, SUGCT-AS1, AC007493.2, C1D, OR10J4, PSMD4, GUCY1A1,
CDKN3, LRIT3, ENSG00000213370, AC067930.1, AC005845.1, HNRNPAB, ENSG00000224192, RNU6-1036P, HIKESHIP2, RBFOX2, LINC00971, NAB1, ZNF793-AS1, APOE, ENSG00000227790, RNU6-87P, LCN12, AC010132.1, MIR3936HG, ENSG00000229119, IKBKB, FAM151A, TRBV15, DIPK2A, LOC100421658,
MTCO2P16, CELF2-AS1, ZNF737, TLK2P1, KRABD2, PIN1, UBE2D3P3, HMGB1P46, OR2AM1P, ENSG00000203397, AC116096.1, AC074212.1, MIR193BHG, CXCL10, ENSG00000213536, RNU5E-1, ENSG00000279373, ENSG00000223617, PRRC2A, RPS16, ENSG00000229761, MBOAT4, QPCTL, CASK, SOD1P1,
GUCY1B2, DUSP2, ROPN1B, RPL21P83, ENSG00000282306, ANKRD26P3, FRMPD3, COX18, PAQR6, SLC26A5, LARS1, ENSG00000264668, STOML3, AL022157.1, AC112721.2, AC005383.1, ENSG00000265015, ENSG00000232241, MID1, FTSJ1, ENSG00000282774, ENSG00000213697, TRIM66, FMO7P, MEX3C,
ENSG00000274823, CORO2B, SAP18, AC061975.4, CDRT15L2, CPSF3, LINC00885, LINC01751, COLGALT1, IQCK, LOC100421910, SYT12, DNAL4, TRPM2, RPL17P50, CACNA1I, MTR, AC019118.1, LINC01040, AC097532.2, PLA2G4E-AS1, SNORD110, BNIP3P37, RNA5SP101, CDIPT,
CCR10, MIR3180-5, ZBTB2, PELATON, RBFADN, ENSG00000253885, ASAP1, SNORD105B, MIR608, EML6, RPL17P36, ENSG00000255507, CSNK1G3, RASEF, SDHAF1, COL7A1, SPATA31D1, NCAM2, SPMAP2L, LOC124901196, ZNF133, C1GALT1C1L, LINC00685, ENSG00000211808, LOC100129847,
CNTFR-AS1, HBB, AMZ2, ENSG00000243193, ENSG00000260690, LINC03126, AC005828.4, AC093227.1, RNU6-288P, MIR128-2, LEF1-AS1, MIR5195, KRT8, ENSG00000225904, MIR8070, CKMT1B, VPS26A, SLC2A3, NDUFS5, CER1, ENSG00000183586, RPS29P14, RN7SKP220, AC009487.1, ENSG00000231466,
NALF1, GAL3ST1, SP110, ENSG00000249085, ZNF345, AL645924.1, ZAP70, RNF38, LOC107983981, IER5, LINC01036, TPM4, RIMBP2, AC069542.2, XKR5, RBM12B-AS1, SERAC1, ENSG00000267595, AC025280.1, RPL24P2, RNY4P16, AC082651.4, DPYSL5, ENSG00000233366, C17orf107,
MIR1323, ACBD3, METTL21A, HOXD13, ENSG00000214145, MIR944, LINC01257, IL34, ENSG00000232431, SETD9, LOC101929470, AC025442.1, AC090912.1, ENSG00000233352, ENSG00000257526, AL356017.1, RPL36AP11, CIMIP2A, AL136980.1, ENSG00000253225, ENSG00000261514, ENSG00000231625, ILRUN-AS1, ENSG00000279378, RASSF8-AS1,
RPS15AP21, CCDC51, LINC01082, ECD, ADAM1B, UMODL1, MIR548AJ1, MTMR6, CDC50A, AL590822.1, RNU6-476P, ENSG00000226301, AC020558.1, FO393419.2, MIR5093, CDCA5, ENSG00000196826, MAP3K10, ENSG00000279184, ZNF433-AS1, PPIEL, ENSG00000268222, ENSG00000235083, DMRT2, HPS6,
ELOVL7, AC097468.3, AC021818.1, TRAF4, PDCL2, RNA5SP204, AP002505.1, MTMR9-AS1, RNA5SP196, TMEM176A, RMP64, SNAPC4, ENSG00000226025, ATP6V1B2, ZNF503-AS1, RPL32P20, RPS29P19, RNU6ATAC8P, ENSG00000231082, ZNF462, TXN, ACTC1, ENSG00000204365, INTS6-AS1, AC027343.3,
AC111194.1, ENSG00000228430, RNU11, OVOL3, ENSG00000280110, ENSG00000214041, MIR4472-2, AL158847.1, ENSG00000260680, OLFML3, ENSG00000250166, RNU6-62P, LINC02293, SNORD114-19, SNAI3-AS1, ENSG00000232238, ZC2HC1C, AC009720.1, CHROMR, SLC39A8, RN7SL812P, ENSG00000216775, ENSG00000250309, ENSG00000231362, ZRSR2,
POU5F1P6, ENSG00000242154, ENSG00000233514, ENSG00000279489, CENPI, ENSG00000258774, AIDAP2, DNAJB2, CRELD1, GET4, SLC29A4, FBXO4, AC087393.2, IFT38, SCGB2B2, ENSG00000226965, HOXA9, ENSG00000272556, ENSG00000246982, AL391704.1, LOC105379030, LAD1, ENSG00000254489, GLI4, H3P1,
AC100791.2, VAMP3, C10orf95, RPL7AP22, ENSG00000230098, IFFO2, LOC100128939, TXNRD3NB-1, MOGAT2, LINC02523, SEMA4B, ENSG00000271022, RNU7-66P, ENSG00000279743, RN7SKP18, ACTN4P1, RNASEK-C17orf49, ANP32BP1, RIDAP2, CEACAM3, CTSL3P, CFAP77, AL450426.1, RCAN1, DDTP1,
RNA5SP436, DUX4L26, AL136131.2, ENSG00000249330, CKAP2L, TMEM71, ZNF728, DDIT4, ENSG00000196593, PFDN6, CD24P5, AC020558.2, RNU6-1161P, AL589743.4, ENSG00000268892, TRBV25OR9-2, FABP4, LINC02833, ENSG00000268744, LOC124905119, RIOK2, ZNF534, PIK3CG, ENSG00000254543, TMX2,
CIT, HACL2, ENSG00000232912, APAF1, THY1, ENSG00000254388, AL391869.1, ENSG00000224324, AC021860.1, ZNF256, AC018946.1, ENSG00000280004, RTRAF, BAK1, ENSG00000223495, AL450468.1, MIR875, ENSG00000226057, RPLP0P6, ENSG00000227262, RNVU1-1, RNA5SP328, ENSG00000271284, GDPD3, ENSG00000227615,
ZP3RP, MIR1299, ENSG00000238165, CHP2, GORAB, ENSG00000234770, AC018653.1, CHP1, SH3BGRL3, KCNMB2, SNHG5, FUCA1, AP001062.3, ATF2, ENSG00000276277, IL21R, TAGAP-AS1, CDIP1, ENSG00000280233, MIR572, MYO9A-AS1, SLC38A8, ZCCHC9, CCDC146, ENSG00000263829,
ODAM, ENSG00000259228, ENSG00000232203, TEX26, ENSG00000236779, DDA1, PPCS, UGP2, AL031717.1, TMEM108, ENSG00000251361, LINC02148, LINC02481, GRM6, RPL9P3, AZIN2, RPL5P11, RNU6-418P, SLC39A9, AC106864.1, G6PD, ENSG00000272384, AC002480.4, KRTAP10-3, ARHGAP44,
AC002310.2, LOC124900455, AL157955.1, MIR4673, ABHD6, IGHD1-26, LOC100419847, ENSG00000279183, ENSG00000204894, MRI1, C1orf226, SLA2, MIR6810, CPTP, THAP12P8, AC090506.1, ENSG00000235587, ENSG00000279230, MBOAT7, ENSG00000260584, ENSG00000280103, SLC10A5P1, AL731566.2, KCTD18, KRTAP10-8,
RMI1, ARHGEF25, TMPRSS11D, CPED1, CA15P1, RPL7P25, MIR3692, COPG2, ENSG00000268869, DNAJC27, 7SK, RNU6-883P, ENSG00000278901, LINC02711, SIRPD, ENSG00000258615, C3P1, PRSS48, DDIT3, SMIM5, MIR6855, NDUFA6, ENSG00000279599, MIR4746, SMIM45,
AC009974.1, ASS1P14, PMS2P3, VKORC1L1, SLC6A2, BCYRN1, CMTR1, RPS20P31, RNU6-1284P, WIZ, LINC01893, RSU1P3, CFAP97D2, AC022211.1, AL391262.1, IDUA, ANKRD1, MTND3P6, CD1E, PSME2P6, H2BC12, MIR2052, ENSG00000253993, DISP2, MIR635,
PDPK1, AL034349.1, HCG25, HSPE1P22, MAPK10-AS1, ZNF506, LOC124905067, AC120042.2, ENSG00000249551, IL21R-AS1, AC008825.1, TNFAIP6, LOC100289091, SCN1B, FBXO15, ENSG00000237821, PRKCG, MIR4748, AC099063.1, ENSG00000237004, EGLN3, AL357140.2, SNHG17, ENSG00000265690, KANSL2,
AKNA, LINC02261, AC007663.4, AC099508.1, AC093831.1, RPS6KA3, ZNF790, TMSB10, LINC00173, TDG, RN7SL738P, AC133065.1, AC022150.1, RNF148, DLGAP3, ENSG00000280229, CCT3, PKD1L1-AS1, MIR6792, AVIL, ENSG00000224778, CFAP68, CD99, ENSG00000249316, MYO18B,
PTPRH, ENSG00000257345, ENSG00000232897, MOV10, MLECP1, ENSG00000230834, MCM6, ENSG00000243593, RNF208, ENSG00000279859, RPA2, MAP3K6, COL9A3, AQR, CRY1, PCCA, TRIM40, VAT1, ENSG00000234207, ENSG00000274836, RNU4-32P, PABPC1, SPATA21, HEY2, AC100835.1,
IGKV1-6, RENBP, GDF10, MIR150, ENSG00000244061, AL139123.1, PRPF4, LINC00606, HOXA10-AS, RNA5SP38, LGR5, SNRPCP8, AC009163.6, NHSL3, DENND4A, MT4, AC073912.1, AMOTL2, ENSG00000251378, MYO5BP2, AC091730.1, CETN1, TMEM14B, EAPP, ENSG00000280109
